GO term: dethiobiotin import across plasma membrane
Species: Candida dubliniensis CD36
Database: Gene Ontology annotations
Description: The directed movement of dethiobiotin from outside of a cell, across the plasma membrane and into the cytosol.
Identifier: GO:1905136
Synonyms: dethiobiotin import into cell
Parent terms: is a monocarboxylic acid transport; is a nitrogen compound transport; is a import across plasma membrane; is a carboxylic acid transmembrane transport
Aspect: biological process
Evidence codes: IEA electronic annotation

Genes annotated directly (1):
- CD36_28410 (uncharacterized protein): acts upstream of or within, IEA
